# skin epithelium

Organism: Homo sapiens
Source: Harmonizome dataset TISSUES Text-mining Tissue Protein Expression Evidence Scores
Set type: tissue
Association: protein-tissue associations from automated text-mining of biomedical literature
Measurement: association by text-mining

Genes (132):
KRT2, KRT17, COL22A1, FOXN1, WNT10B, KRT16, DNAJC15, KRT81, KMT5A, OVOL2, ANGPTL2, KRT86, DKK4, KRT14, KRT6A, AVP, FREM3, TIPRL, OVOL1, KRT4, MXD1, GSDMA, DNAH8, FREM2, PYGO2,
ATP6V0A1, FREM1, LGR6, KRT6B, LHX2, NUP88, PCDH1, FGF18, EGLN1, CXCL11, FRAS1, KRT8, KRT5, ITGA2, KRT15, TBK1, CST6, ITGAE, AHNAK, ANGPTL4, FLG, MAP3K13, KRT1, CD200, SNORA25,
ARHGEF1, RND3, IVL, SHH, LORICRIN, DEFB103A, RPLP0, DEFB103B, MIR203A, GDF11, JUP, MAP3K12, KIN, REV3L, KRT9, HAL, OSMR, HHEX, BMPR1B, GAS1, METTL13, F2RL1, TRPV3, BRD4, CAMP,
PRP4K, TLK1, STK4, CCR6, KRT7, MAP4K5, NPTN, RHEB, TLR2, PRKD3, DDR1, PLK4, CD80, DCC, CD274, SLC27A1, CRYAA, ACVR1B, FOXP1, KLRG1, FN1, FGF1, WIF1, RPS6KA1, DKK3,
TP53, TMTC1, WNT7A, DLG1, WNT11, DEFB1, NOG, CD86, SERPINB2, HNF4A, IDO1, CDKN2B, MARK2, ABCG2, FRY, FGF7, CD59, MYL2, CDH1, MIR146A, CD44, KRT10, CTF1, C1R, FGFR2,
ID3, MYO5A, CST4, PRKD1, CXCR3, FOXA1, S100A6
